maintenance of lens transparency (GO:0036438)
Homo sapiens, miEAA, GO Annotations indirect mature

microRNAs (150):
hsa-miR-103a-3p, hsa-miR-106a-5p, hsa-miR-106b-5p, hsa-miR-107, hsa-miR-1224-5p, hsa-miR-1236-3p, hsa-miR-125a-3p, hsa-miR-1260b, hsa-miR-128-3p, hsa-miR-1292-5p, hsa-miR-1301-3p, hsa-miR-133b, hsa-miR-138-5p, hsa-miR-139-3p, hsa-miR-140-5p, hsa-miR-148b-3p, hsa-miR-15a-5p, hsa-miR-15b-5p, hsa-miR-16-5p, hsa-miR-17-5p, hsa-miR-181a-5p, hsa-miR-186-5p, hsa-miR-193b-3p, hsa-miR-195-5p, hsa-miR-200a-5p,
hsa-miR-200b-5p, hsa-miR-204-5p, hsa-miR-20a-5p, hsa-miR-20b-5p, hsa-miR-211-5p, hsa-miR-219a-5p, hsa-miR-223-5p, hsa-miR-2467-3p, hsa-miR-26b-5p, hsa-miR-27a-3p, hsa-miR-302b-5p, hsa-miR-302c-5p, hsa-miR-302d-5p, hsa-miR-30e-5p, hsa-miR-31-3p, hsa-miR-31-5p, hsa-miR-3116, hsa-miR-3122, hsa-miR-3136-5p, hsa-miR-3150b-3p, hsa-miR-3153, hsa-miR-3175, hsa-miR-3180-5p, hsa-miR-3185, hsa-miR-32-3p,
hsa-miR-324-5p, hsa-miR-329-5p, hsa-miR-335-5p, hsa-miR-340-5p, hsa-miR-3609, hsa-miR-3613-5p, hsa-miR-3663-3p, hsa-miR-3678-3p, hsa-miR-3690, hsa-miR-374a-5p, hsa-miR-374b-5p, hsa-miR-378a-3p, hsa-miR-3913-5p, hsa-miR-3915, hsa-miR-424-5p, hsa-miR-4269, hsa-miR-4433b-5p, hsa-miR-4439, hsa-miR-4446-5p, hsa-miR-4464, hsa-miR-4468, hsa-miR-4471, hsa-miR-4477a, hsa-miR-4494, hsa-miR-450a-1-3p,
hsa-miR-4513, hsa-miR-4514, hsa-miR-4638-3p, hsa-miR-4646-3p, hsa-miR-4689, hsa-miR-4692, hsa-miR-4693-3p, hsa-miR-4705, hsa-miR-4742-5p, hsa-miR-4748, hsa-miR-4755-5p, hsa-miR-4779, hsa-miR-4782-3p, hsa-miR-4784, hsa-miR-4790-3p, hsa-miR-4796-3p, hsa-miR-483-5p, hsa-miR-495-3p, hsa-miR-497-5p, hsa-miR-499b-5p, hsa-miR-5006-3p, hsa-miR-500a-5p, hsa-miR-501-5p, hsa-miR-5047, hsa-miR-519d-3p,
hsa-miR-520a-5p, hsa-miR-525-5p, hsa-miR-526b-3p, hsa-miR-526b-5p, hsa-miR-548ah-5p, hsa-miR-548at-5p, hsa-miR-548e-5p, hsa-miR-552-3p, hsa-miR-5586-3p, hsa-miR-561-3p, hsa-miR-5688, hsa-miR-591, hsa-miR-600, hsa-miR-605-3p, hsa-miR-623, hsa-miR-639, hsa-miR-6502-3p, hsa-miR-6513-5p, hsa-miR-6516-5p, hsa-miR-6715b-3p, hsa-miR-6715b-5p, hsa-miR-6733-5p, hsa-miR-6739-5p, hsa-miR-6758-3p, hsa-miR-6758-5p,
hsa-miR-6766-3p, hsa-miR-6783-5p, hsa-miR-6809-5p, hsa-miR-6830-5p, hsa-miR-6832-3p, hsa-miR-6835-3p, hsa-miR-6838-5p, hsa-miR-6855-3p, hsa-miR-6856-5p, hsa-miR-6857-3p, hsa-miR-6858-5p, hsa-miR-6895-5p, hsa-miR-7106-5p, hsa-miR-7151-3p, hsa-miR-7156-3p, hsa-miR-765, hsa-miR-8059, hsa-miR-877-5p, hsa-miR-887-5p, hsa-miR-9-5p, hsa-miR-93-5p, hsa-miR-940, hsa-miR-942-3p, hsa-miR-943, hsa-miR-98-5p
